Organism: Mus musculus
Source: Mouse Genome Informatics, Mammalian Phenotype annotations of single-gene genotypes

Genes whose perturbation gives this phenotype (10):
- Adra1b (adrenergic receptor, alpha 1b): Adra1b<tm1Cta>/Adra1b<tm1Cta> PMID:15466664
- Agtr2 (angiotensin II receptor, type 2): Agtr2<tm1Tin>/Y PMID:12154115
- Akap10 (A kinase anchor protein 10): Akap10<Gt(RRC139)Byg>/Akap10<Gt(RRC139)Byg> PMID:17485678
- Avpr1a (arginine vasopressin receptor 1A): Avpr1a<tm1Gzt>/Avpr1a<tm1Gzt> PMID:16682631
- Cacna1b (calcium channel, voltage-dependent, N type, alpha 1B subunit): Cacna1b<tm1Ksw>/Cacna1b<tm1Ksw> PMID:11296258
- Cyp19a1 (cytochrome P450, family 19, subfamily a, polypeptide 1): Cyp19a1<tm1Esi>/Cyp19a1<tm1Esi> PMID:15178650
- Fgf2 (fibroblast growth factor 2): Fgf2<tm1Zllr>/Fgf2<tm1Zllr> PMID:9687490
- Gpsm1 (G-protein signalling modulator 1 (AGS3-like, C. elegans)): Gpsm1<tm1.1Lajb>/Gpsm1<tm1.1Lajb> PMID:18450958
- Oxt (oxytocin): Oxt<tm1Wsy>/Oxt<tm1Wsy> PMID:12531722
- Ren1 (renin 1 structural): Ren1<tm1.2Sig>/Ren1<tm1.2Sig> PMID:19822797

Phenotype: abnormal baroreceptor physiology
any functional anomaly of the sensory nerve endings found in the wall of the atria of the heart, vena cava, aortic arch and carotid sinus that are sensitive to changes in blood pressure
Identifier: MP:0004184
Synonyms: abnormal baroreflex function; abnormal pressoreceptor physiology
Parent terms: is a abnormal sympathetic nervous system physiology
